Curated Gene Ontology annotations of one organism
Evidence codes: IDA direct assay

defense response to fungus (biological process, GO:0050832)
- E1UYT9 (Antimicrobial peptide 1): involved in, IDA in interaction with taxon 5599 PMID:28038935

defense response to oomycetes (biological process, GO:0002229)
- E1UYT9: involved in, IDA in interaction with taxon 4787 PMID:28038935

killing of cells of another organism (biological process, GO:0031640)
- E1UYT9: involved in, IDA in interaction with taxon 5599 PMID:28038935; involved in, IDA in interaction with taxon 4787 PMID:28038935

Organism: Stellaria media
